Organism: Gallus gallus
Source: Gene Ontology annotations
Aspect: biological process
Evidence codes: IBA biological aspect of ancestor; IEA electronic annotation

Genes annotated directly (2):
- FAM132A (family with sequence similarity 132 member A): involved in, IBA
- IGF2 (insulin like growth factor 2): involved in, IBA; IEA

Genes annotated directly: involved in, IEA (6):
LOC107051846 OSBPL8 SORL1 ZBTB7B SNX5 SIRT1

Further genes annotated to more specific terms (2):
PTPN1, CTSD

GO term: positive regulation of insulin receptor signaling pathway
Any process that increases the frequency, rate or extent of insulin receptor signaling.
Identifier: GO:0046628
Synonyms: positive regulation of insulin receptor signalling pathway; up regulation of insulin receptor signaling pathway; up-regulation of insulin receptor signaling pathway; upregulation of insulin receptor signaling pathway
Parent terms: is a positive regulation of signal transduction; is a regulation of insulin receptor signaling pathway; is a positive regulation of cellular response to insulin stimulus
Regulates: positively regulates insulin receptor signaling pathway
Child terms with annotated genes: insulin receptor recycling (3)
